Organism: Homo sapiens
Source: Harmonizome dataset DisGeNET Gene-Phenotype Associations
Set type: phenotype
Association: gene-phenotype associations curated from genetic association studies
Measurement: genetic association by data aggregation from genome-wide association and other genetic association studies

Genes (9):
- SH3PXD2B (SH3 and PX domains 2B)
- MMP2 (matrix metallopeptidase 2)
- WNT7A (Wnt family member 7A)
- PTDSS1 (phosphatidylserine synthase 1)
- TRIP11 (thyroid hormone receptor interactor 11)
- SOST (sclerostin)
- ATP7A (ATPase copper transporting alpha)
- MMP14 (matrix metallopeptidase 14)
- PTH1R (parathyroid hormone 1 receptor)

Set: Broad Clavicle
Link: https://www.disgenet.org/browser/0/1/0/C0426801
